Organism: Homo sapiens
Source: Harmonizome dataset GDSC Cell Line Gene Expression Profiles
Set type: cell line
Association: gene-cell line associations by differential expression of gene across cell lines
Measurement: gene expression by microarray

High expression (91):
- IFIT2 (interferon induced protein with tetratricopeptide repeats 2)
- PALB2 (partner and localizer of BRCA2)
- CHMP5 (charged multivesicular body protein 5)
- HS3ST1 (heparan sulfate-glucosamine 3-sulfotransferase 1)
- STK3 (serine/threonine kinase 3)
- FOXN2 (forkhead box N2)
- SRCAP (Snf2 related CREBBP activator protein)
- LARP7 (La ribonucleoprotein 7, transcriptional regulator)
- CST6 (cystatin E/M)
- SH3YL1 (SH3 and SYLF domain containing 1)
- CTNNAL1 (catenin alpha like 1)
- CLIP4 (CAP-Gly domain containing linker protein family member 4)
- RASA1 (RAS p21 protein activator 1)
- COPS5 (COP9 signalosome subunit 5)
- CENPN (centromere protein N)
- LIPA (lipase A, lysosomal acid type)
- SPTLC1 (serine palmitoyltransferase long chain base subunit 1)
- RNF39 (ring finger protein 39)
- ZDHHC13 (zDHHC palmitoyltransferase 13)
- MRPL15 (mitochondrial ribosomal protein L15)
- IFIT1 (interferon induced protein with tetratricopeptide repeats 1)
- UBE2W (ubiquitin conjugating enzyme E2 W)
- LMBRD1 (LMBR1 domain containing 1)
- INSIG2 (insulin induced gene 2)
- KIF20B (kinesin family member 20B)
- IFIT3 (interferon induced protein with tetratricopeptide repeats 3)
- NUP37 (nucleoporin 37)
- ATP6V1C1 (ATPase H+ transporting V1 subunit C1)
- TMEM106B (transmembrane protein 106B)
- IGBP1 (immunoglobulin binding protein 1)
- NT5C2 (5'-nucleotidase, cytosolic II)
- RPE (ribulose-5-phosphate-3-epimerase)
- PHB1 (prohibitin 1)
- BLZF1 (basic leucine zipper nuclear factor 1)
- PRRG1 (proline rich and Gla domain 1)
- PDP1 (pyruvate dehydrogenase phosphatase catalytic subunit 1)
- ECD (ecdysoneless cell cycle regulator)
- AGPAT5 (1-acylglycerol-3-phosphate O-acyltransferase 5)
- EMC2 (ER membrane protein complex subunit 2)
- MTAP (methylthioadenosine phosphorylase)
- CHMP3 (charged multivesicular body protein 3)
- ARL6IP1 (ARL6 interacting reticulophagy regulator 1)
- RSAD2 (radical S-adenosyl methionine domain containing 2)
- SAV1 (salvador family WW domain containing protein 1)
- SPOP (speckle type BTB/POZ protein)
- MRPL17 (mitochondrial ribosomal protein L17)
- TMOD3 (tropomodulin 3)
- HEXIM1 (HEXIM P-TEFb complex subunit 1)
- XIAP (X-linked inhibitor of apoptosis)
- FGD6 (FYVE, RhoGEF and PH domain containing 6)
- MAP2K1 (mitogen-activated protein kinase kinase 1)
- METTL5 (methyltransferase 5, N6-adenosine)
- PALS1 (protein associated with LIN7 1, MAGUK p55 family member)
- SLC25A24 (solute carrier family 25 member 24)
- PRDX3 (peroxiredoxin 3)
- HLA-G (major histocompatibility complex, class I, G)
- SLC17A5 (solute carrier family 17 member 5)
- TWSG1 (twisted gastrulation BMP signaling modulator 1)
- ZNF83 (zinc finger protein 83)
- YWHAZ (tyrosine 3-monooxygenase/tryptophan 5-monooxygenase activation protein zeta)
- IFIT5 (interferon induced protein with tetratricopeptide repeats 5)
- FAM3C (FAM3 metabolism regulating signaling molecule C)
- RIDA (reactive intermediate imine deaminase A)
- ARAP2 (ArfGAP with RhoGAP domain, ankyrin repeat and PH domain 2)
- TIPIN (TIMELESS interacting protein)
- PSMB3 (proteasome 20S subunit beta 3)
- ZNF165 (zinc finger protein 165)
- ANKRD1 (ankyrin repeat domain 1)
- PUS7L (pseudouridine synthase 7 like)
- CRYBA4 (crystallin beta A4)
- REN (renin)
- MTREX (Mtr4 exosome RNA helicase)
- AZIN1 (antizyme inhibitor 1)
- GRAMD1C (GRAM domain containing 1C)
- ASPH (aspartate beta-hydroxylase)
- FASTKD2 (FASTK mitochondrial RNA regulator 2)
- TBC1D15 (TBC1 domain family member 15)
- PRKAG2 (protein kinase AMP-activated non-catalytic subunit gamma 2)
- PPIG (peptidylprolyl isomerase G)
- TWF1 (twinfilin actin binding protein 1)
- RALB (RAS like proto-oncogene B)
- CENPU (centromere protein U)
- SUMO1 (small ubiquitin like modifier 1)
- TBK1 (TANK binding kinase 1)
- CWF19L1 (CWF19 like cell cycle control factor 1)
- MED7 (mediator complex subunit 7)
- SNX2 (sorting nexin 2)
- ADK (adenosine kinase)
- POLR2K (RNA polymerase II, I and III subunit K)
- NIP7 (nucleolar pre-rRNA processing protein NIP7)
- PLAU (plasminogen activator, urokinase)

Low expression (334):
NEUROD4, FABP3, BEST1, AMH, CCDC106, GARNL3, PBRM1, DVL3, NCOR2, USP48, ARID3A, NPTXR, KLHL25, SLC1A4, MYO7B, HGF, CFHR2, LOXL2, BEX3, EP300, STX8, ABCB6, COL7A1, ELMO2, SERPINA2,
SLC25A44, PPIL2, PTK7, RAB3IL1, HOXC8, EVL, NOX1, CES1P1, TOX3, FOXJ3, RERE, SEC16A, SETD5, SLC16A4, NAT8B, COLEC12, CHRNA6, SHISAL1, DAO, RAP2A, SRRM1, CAMTA1, PITPNA, SMG6, GALR2,
APOBEC2, TMPRSS6, GSPT2, CNKSR2, LAMA1, HDGFL3, CGREF1, TOP2B, CD72, SH3GL2, KHDRBS2, PTMS, ZNF711, TCEAL9, RNF216, AKR1A1, UNC45A, LOX, AKR1C4, TXLNA, CAPZB, P3H1, RARA, MVB12B, AGO1,
SBF1, MTA1, SOX14, PRG4, ORAI2, P2RX5, PTH, UQCRC1, F13B, GREM1, C1QA, UGT1A10, KCNJ2, SRRM2, LILRA5, AKR1D1, VAX2, FSD1, BRD4, SETD4, SCAP, HAS2, AMPD2, RIT2, CHAT,
WDR6, RRH, CD1C, NCAM2, KLC1, ATRNL1, TWIST1, SLC26A6, BLMH, TBX19, LTB4R, USP7, SLC4A7, SLC1A1, CABIN1, RSPH6A, POFUT2, FOXN3, CBFA2T2, FNDC8, SLC4A5, KRT9, RBM6, NNT, TRIM66,
CELA2B, KCTD15, SEC31A, USP4, UBE2O, VEGFD, CACNB4, SRPRB, TMOD2, SLC22A7, CRISP3, ETV2, DPT, SFTPD, NPPC, RNF8, NANOG, TPST2, KCNIP2, ABHD6, ESS2, YJU2B, KDM6B, SRPX, VENTXP1,
MTMR3, BACH2, TUBA1A, ADAMTS3, NPHP4, POSTN, MORC2, SLC19A3, ATN1, IL19, SYT5, DHDDS, LDHB, SLC12A5, NTRK1, ACTL7B, IRF7, CX3CR1, CALCA, SLC22A8, WSB1, FGFR1, NRIP2, FLOT2, TULP4,
MRTFA, GLDC, LRRC41, ACADL, ERN2, TLE3, IPO13, SYP, CSHL1, SOX2, CYP19A1, CD27, TLX1, CBX8, CD1D, ALOX15B, APLP1, SEMA3G, LAMB4, GDF10, PAEP, CHPT1, CHD3, TMEM94, SLC26A10P,
PGS1, SERPIND1, GZMM, GYS2, HYAL4, TNR, GGA1, ABL1, SLC4A3, ADRA1A, DICER1, IKZF3, MRPS18C, RAMP2, SNCA, PRR3, NCOR1, CCNI, MUTYH, YTHDF2, GLT8D1, NRG1, PSTPIP2, UBE2G2, NOL9,
TENM4, VSX1, ATP6V0B, DGKD, GSTM2, SLC35E2A, ARSF, ZNF500, POMT1, PRPF8, CHRND, S100B, SLC25A14, CA4, PYGO1, CHST10, TESMIN, UPK3B, ABCC10, TTC3, MAGEC2, TUSC3, GSTA3, ABCB4, NUP214,
OTUD3, ASGR1, VAMP1, LPXN, PVRIG, RAD54L2, SPINK2, SLC2A3, MPO, PZP, SCG3, FBXO41, DCHS2, LMAN1L, LUZP1, PCDH8, BAP1, AGO3, SF3A1, TBPL1, BDH2, CYP2C18, HOXD10, PTGFR, CIITA,
ERI3, NEUROG2, TESPA1, KIAA0509, NAA16, IP6K1, BNIP3, ZKSCAN7, SLC16A8, MMP3, DVL2, SLC6A1, REEP1, HECTD3, CACNA1E, REG1A, OR3A3, LAT, ANP32CP, DPYSL4, CLDN5, OLFM1, MARCKSL1, GAS1, PABPN1,
TAOK1, MYCBP2, BARX1, FHIP2B, SLC9A1, MAP4, UBP1, PDK3, SLC25A15, TRO, TIMP3, PODXL2, KIR2DL5A, LZTS1, SCN1A, JUND, ATP4B, HLA-DQB2, GP9, GBX2, LMBR1L, ATP12A, EFHC1, PTHLH, SCAF4,
DSG3, CDK19, NPRL2, CHRNA1, FTCD, SLC6A5, PDLIM3, SMAD7, ZMIZ1

Set: PANC-10-05
disease: adenocarcinoma; same patient as PL45 (Cell Line Ontology, CLO_0008380)
